Organism: Caenorhabditis elegans
Source: WormEnrichr library Coexpression Predicted GO Biological Process 2018
Set type: genes predicted for the term from their co-expression with genes already linked to it

Genes (97):
- arv-1 (Protein ARV)
- arx-3 (Actin-related protein 2/3 complex subunit)
- arx-6 (putative actin-related protein 2/3 complex subunit 4)
- atg-5 (Autophagy-related protein 5)
- bet-1 (Bromodomain-containing protein bet-1)
- brc-1 (Breast cancer type 1 susceptibility protein homolog;RING-type E3 ubiquitin transferase BRCA1)
- brc-2 (DNA repair protein brc-2)
- C49H3.4 (Sm domain-containing protein)
- C56E6.2 (Ras-related protein Rab-21)
- cdc-14 (Tyrosine-protein phosphatase cdc-14)
- ced-5 (Dedicator of cytokinesis protein 1)
- ceh-13 (Homeobox protein ceh-13)
- ceh-38 (Homeobox protein ceh-38;One cut domain family member)
- cfim-1 (Cleavage and polyadenylation specificity factor subunit 5)
- chaf-1 (Chromatin assembly factor 1 subunit A dimerization domain-containing protein)
- cks-1 (Cyclin-dependent kinases regulatory subunit)
- cpsf-4 (Cleavage and polyadenylation specificity factor subunit 4)
- daf-18 (Phosphatidylinositol 3,4,5-trisphosphate 3-phosphatase and dual-specificity protein phosphatase daf-18)
- dpy-27 (Chromosome condensation protein dpy-27)
- eipr-1 (EARP-interacting protein 1)
- ekl-4 (DNA methyltransferase 1-associated protein 1)
- emb-30 (Abnormal embryogenesis protein 30)
- epc-1 (Enhancer of polycomb-like protein)
- exc-4 (Chloride intracellular channel exc-4)
- F25G6.8 (Signal recognition particle 14 kDa protein)
- F54E7.9 (N-terminal methionine N(alpha)-acetyltransferase NatE)
- fcd-2 (FANCD2)
- fem-3 (Sex-determination protein fem-3)
- fkb-1 (peptidylprolyl isomerase)
- flh-2 (FLYWCH transcription factor 2)
- fnta-1 (Protein farnesyltransferase/geranylgeranyltransferase type-1 subunit alpha)
- gfl-1 (YEATS domain-containing protein)
- hcp-6 (Condensin-2 complex subunit hcp-6)
- his-72 (Histone H3.3 type 2)
- hmg-1.1 (HMG box domain-containing protein)
- hsf-1 (Heat shock transcription factor hsf-1)
- knl-3 (Kinetochore NuLl)
- leo-1 (RNA polymerase-associated protein LEO1)
- let-19 (Mediator of RNA polymerase II transcription subunit 13)
- let-418 (Protein let-418)
- let-49 (Mediator of RNA polymerase II transcription subunit 7)
- let-607 (CREB-H transcription factor homolog let-607)
- lgl-1 (Lethal giant larvae homologue 2 domain-containing protein)
- lhpp-1 (Phospholysine phosphohistidine inorganic pyrophosphate phosphatase)
- lig-4 (DNA ligase IV)
- lin-26 (Transcription factor lin-26)
- lin-40 (DIOX_N domain-containing protein;ELM2 domain-containing protein)
- lsm-1 (U6 snRNA-associated Sm-like protein LSm1)
- lsm-3 (U6 snRNA-associated Sm-like protein LSm3)
- madf-2 (MADF domain-containing protein)
- mbk-2 (Dual specificity tyrosine-phosphorylation-regulated kinase mbk-2)
- mdt-10 (Mediator of RNA polymerase II transcription subunit 10)
- mdt-18 (Mediator of RNA polymerase II transcription subunit 18)
- mes-4 (Histone-lysine N-methyltransferase mes-4)
- mig-2 (Ras-related C3 botulinum toxin substrate 1;Signal recognition particle protein)
- mig-5 (Segment polarity protein dishevelled homolog mig-5)
- mix-1 (Mitotic chromosome and X-chromosome-associated protein mix-1)
- mog-3 (Pre-mRNA-splicing factor CWC25 homolog)
- mom-5 (Protein mom-5)
- mtcu-2 (Protein MTO1 homolog, mitochondrial)
- mys-1 (Histone acetyltransferase Tip60 homolog)
- nfyb-1 (Nuclear transcription factor Y subunit nfyb-1)
- nyn-2 (Zc3h12a-like Ribonuclease NYN domain-containing protein)
- pal-1 (Homeobox protein pal-1)
- pbrm-1 (Bromo domain-containing protein;HMG box domain-containing protein)
- pen-2 (Gamma-secretase subunit pen-2)
- pola-1 (DNA polymerase)
- ppfr-1 (Serine/threonine-protein phosphatase 4 regulatory subunit 1)
- rfc-3 (Replication factor C subunit 3)
- rib-2 (Exostosin-like-3 homolog)
- rnf-121 (E3 ubiquitin ligase rnf-121)
- rnp-1 (RNA-binding protein rnp-1)
- rnp-2 (RRM domain-containing protein)
- sam-4 (BLOC-1-related complex subunit 5)
- scc-1 (Sister chromatid cohesion protein 1)
- sek-3 (mitogen-activated protein kinase kinase)
- sld-5 (DNA replication complex GINS protein SLD5;DNA replication complex GINS protein SLD5 C-terminal domain-containing protein)
- smu-2 (Smu-2 suppressor of mec-8 and unc-52 protein)
- snpn-1 (SNAPIN protein homolog)
- spr-1 (REST corepressor spr-1)
- sqv-3 (Xylosylprotein 4-beta-galactosyltransferase)
- syx-3 (Putative syntaxin-3)
- T03F1.12 (Protein SYS1 homolog)
- taf-10 (Transcription initiation factor TFIID subunit 10)
- thoc-2 (THO complex subunit 2)
- tiar-1 (Cytotoxic granule-associated RNA binding protein tiar-1;RRM domain-containing protein)
- top-1 (DNA topoisomerase 1)
- trpp-4 (Trafficking protein particle complex subunit)
- unc-61 (Septin;Septin-type G domain-containing protein)
- W09G3.8 (Immediate early response 3-interacting protein 1)
- wdr-20 (WD repeat-containing protein 20 homolog;WD_REPEATS_REGION domain-containing protein)
- wrm-1 (Armadillo repeat-containing protein wrm-1)
- xnp-1 (Transcriptional regulator ATRX homolog)
- Y54E10A.10 (Ribosome production factor 2 homolog)
- Y54G11A.9 (Core domain-containing protein)
- Y57G11C.33 (Ras modification protein ERF4)
- ztf-8 (C2H2-type domain-containing protein)

Gene list: Golgi to vacuole transport (GO:0006896)
